GO term: neural tube closure
Species: Xenopus tropicalis
Database: Gene Ontology annotations
Description: The last step in the formation of the neural tube, where the paired neural folds are brought together and fuse at the dorsal midline.
Identifier: GO:0001843
Parent terms: is a tube closure; part of primary neural tube formation
Aspect: biological process
Evidence codes: IBA biological aspect of ancestor; IEA electronic annotation; IMP mutant phenotype; ISS sequence or structural similarity

Genes annotated directly (5):
- fzd6 (frizzled class receptor 6): acts upstream of or within, IMP PMID:17112317
- fzd8 (frizzled class receptor 8): acts upstream of or within, IMP PMID:17112317
- phactr4 (phosphatase and actin regulator 4): acts upstream of or within, IEA
- pnhd (pinhead): acts upstream of or within, IMP PMID:14745953
- vasp (vasodilator stimulated phosphoprotein): involved in, IBA

Genes annotated directly: acts upstream of or within, ISS (5):
dvl2 fuz grhl2 rfx2 vangl2
